microRNA set: SEC24D
Species: Homo sapiens
Database: miEAA, miRTarBase mature

microRNAs (27):
- hsa-miR-129-5p
- hsa-miR-6744-3p
- hsa-miR-124-3p
- hsa-miR-1245a
- hsa-miR-212-5p
- hsa-miR-7158-3p
- hsa-miR-215-5p
- hsa-miR-3663-5p
- hsa-miR-6830-3p
- hsa-miR-203b-3p
- hsa-miR-4757-5p
- hsa-miR-4312
- hsa-miR-640
- hsa-miR-8079
- hsa-miR-6131
- hsa-miR-192-5p
- hsa-miR-6513-3p
- hsa-miR-6790-3p
- hsa-miR-6821-3p
- hsa-miR-605-5p
- hsa-miR-4680-5p
- hsa-miR-6747-3p
- hsa-miR-4635
- hsa-miR-6878-3p
- hsa-miR-511-5p
- hsa-miR-378a-5p
- hsa-miR-335-5p
